Organism: Homo sapiens
Source: Enrichr library Rare Diseases AutoRIF ARCHS4 Predictions
Set type: genes associated with a disease
Resource: https://amp.pharm.mssm.edu/geneshot/

Genes (200):
EML1, CLXN, TEKT1, DRC7, AK7, CFAP52, TSPAN19, MARCHF10, KIAA2012, ODF2L, SPAG16, TEX9, IFT22, DNAH2, SRGAP3, TSPAN6, TMEM67, CABCOCO1, SPATA18, ANKRD66, CFAP46, SPA17, EFCAB6, LRRC71, TTC29,
DNAI3, CR392000.1, CC2D2A, RFX3, CD164L2, FYB2, SAXO2, LRRIQ1, CFAP276, CEP126, GAS2L2, MPDZ, ECT2L, ZMYND10, CCDC33, ROPN1L, CPLANE1, RSPH1, MDH1B, DNAH5, DRC9, INTU, CCDC190, RSPH4A, FRMPD2,
MID1, FAM216B, CFAP57, C2orf81, PLEKHA5, DNAH6, SCGB1A1, SPEF1, CFAP91, IFT140, CCDC78, MORN5, FHAD1, MS4A8, TPPP3, ODAD1, FAM81B, LRP6, VWA3A, SHROOM3, C11orf16, MAPK15, TUBA4B, VWA3B, ODAD2,
ARMC3, ODAD4, TOGARAM2, IFT81, TSPAN1, DYNLRB2, LRRC23, TEKT2, TMEM190, CIBAR2, DNAH10, LDLRAD1, C1orf87, TCTN1, SPAG6, FZD3, PLEKHS1, CAPSL, CIMIP1, CFAP65, SNTN, NPHP1, RP11-467J12.4, CCDC146, DNAH9,
SANBR, SAXO4, TSPAN3, CLIC6, GLI3, CETN2, PLEKHG7, CCDC40, TTC21A, UBXN10, CFAP90, CHD7, CFAP45, CFAP221, C11orf97, DZIP1L, WDR19, ADGB, LRRC46, FAM227A, NEK10, APOBEC4, ZBBX, CFAP100, SYNE2,
NSUN7, DNAH11, OSCP1, FOXJ1, IFT57, WDR38, TEX26, DTHD1, FANK1, SPAG17, DNALI1, LRTOMT, CIMAP3, TCTN2, ZNF621, DRC12, CFAP141, CHST9, DNAI2, DRC1, ODAD3, TMEM231, PCM1, IFT172, DCDC2B,
MLF1, CFAP70, CYP4B1, DNAL1, TTLL9, NWD1, EFHC1, SPEF2, CAPS, TMEM232, STK33, CFAP144, CYP2F1, STOML3, KIF19, DCDC1, PIERCE1, DNAH7, IFT38, MAP3K19, CFAP157, LRRC10B, AFDN, DRC3, SPATA6,
CFAP126, DENND2B, HYDIN, DYNC2H1, DNAI1, CDH2, C7orf57, CFAP53, WFDC6, DYDC2, DNAAF1, CFAP263, CFAP43, CDHR3, CFAP44, HOATZ, CCDC17, DNAH12, RPGRIP1L, DNAH3, AGBL2, CFAP206, C6orf118, PHIP, CNGA4

Set: Short rib-polydactyly syndrome type 1
